# RNA polymerase II promoter escape

Organism: Homo sapiens
Source: Enrichr library BioPlanet 2019
Set type: genes taking part in a curated pathway
Resource: https://tripod.nih.gov/bioplanet/

Genes (22):
- ERCC2 (ERCC excision repair 2, TFIIH core complex helicase subunit)
- ERCC3 (ERCC excision repair 3, TFIIH core complex helicase subunit)
- GTF2A1 (general transcription factor IIA subunit 1)
- GTF2A2 (general transcription factor IIA subunit 2)
- GTF2B (general transcription factor IIB)
- GTF2E1 (general transcription factor IIE subunit 1)
- GTF2E2 (general transcription factor IIE subunit 2)
- GTF2H1 (general transcription factor IIH subunit 1)
- GTF2H2 (general transcription factor IIH subunit 2)
- GTF2H3 (general transcription factor IIH subunit 3)
- GTF2H4 (general transcription factor IIH subunit 4)
- TAF1 (TATA-box binding protein associated factor 1)
- TAF10 (TATA-box binding protein associated factor 10)
- TAF11 (TATA-box binding protein associated factor 11)
- TAF12 (TATA-box binding protein associated factor 12)
- TAF13 (TATA-box binding protein associated factor 13)
- TAF4 (TATA-box binding protein associated factor 4)
- TAF4B (TATA-box binding protein associated factor 4b)
- TAF5 (TATA-box binding protein associated factor 5)
- TAF6 (TATA-box binding protein associated factor 6)
- TAF9 (TATA-box binding protein associated factor 9)
- TBP (TATA-box binding protein)
